biorientation
Homo sapiens, Harmonizome dataset GeneRIF Biological Term Annotations

Set type: biological term
Association: gene-biological term associations from literature-supported statements describing functions of genes
Measurement: association by literature curation

Genes (7):
AURKB, MAD1L1, BUB1, TTK, STAG2, CDK1, BOD1
